L-serine-phosphatidylcholine phosphatidyltransferase activity
Gallus gallus, Gene Ontology annotations

Catalysis of the reaction: a 1,2-diacyl-sn-glycero-3-phosphocholine + L-serine = 1,2-diacyl-sn-glycero-3-phospho-L-serine + choline.

Identifier: GO:0106258
Parent terms: is a phosphotransferase activity, for other substituted phosphate groups
Aspect: molecular function
Evidence codes: IEA electronic annotation; ISS sequence or structural similarity

Genes annotated directly (1):
- PTDSS1 (phosphatidylserine synthase 1): enables, IEA; ISS
